Organism: Homo sapiens
Source: miEAA, miRPathDB Reactome mature

microRNAs (1):
hsa-miR-370-3p

microRNA set: rRNA modification in the mitochondrion
